Transcription factor: GPBP1L1 (GC-rich promoter binding protein 1 like 1)
Species: Homo sapiens
Database: ChEA3 tissue library, fibroblast
Content: genes co-expressed with the factor in samples of this tissue

Co-expressed genes (300):
PTBP3, USP9X, TAF4B, CNOT1, RBM27, RCC2, KDM1A, AFDN, LIN28B, JMJD1C, DUSP16, FAM169A, KDM6A, EPB41, MEX3C, ANAPC1, GRK3, MBTD1, ESRP1, CECR2, SALL2, PIK3C2A, LIN28A, CXADR, PANK3,
ZNF532, TRIM71, JARID2, F11R, CRIP3, TC2N, LRBA, ACVR2B, HEATR1, TET1, CCDC88C, LARS1, STK26, EPB41L4B, G3BP2, JADE1, P2RY1, NUFIP2, TOP2B, EIF4B, AK4, VWDE, GCNT2, SINHCAF, AIF1L,
MDN1, HSD17B4, KDF1, GRID2, FNBP1L, PHC1, FHIP1A, NUP205, CRIPTO, ALMS1, SMARCC1, DCP2, PRKCQ, SEPHS1, MAP7, L1TD1, SALL4, TRIM24, USP44, EIF4EBP2, FGFR2, ACACA, ARHGAP19, LRP6, SELENOI,
ADD2, POU2F1, NSD1, COBL, JPH1, MAL2, ZFP42, SMARCA5, CAMKV, HOOK1, NKAIN1, DENND1C, CHD7, IGF2BP1, RP5-862P8.2, NLN, HTR7, BEND4, SEMA6A, RBM47, TUNAR, XPO4, MIB1, GABRB3, ARL5B,
PPM1H, TMEM125, BNIP3P9, RIMS4, TCF20, ENTREP1, AMER1, KLHL23, TTC9, PPP1R16B, CHST4, CCND2, TUBB2B, MYCN, SYT6, PTPRG, CGNL1, RPRD1A, MYSM1, ZNF678, IPO5, WNK3, ZBTB44, QSER1, PROKR1,
N4BP3, CCNB1IP1, AP1M2, G3BP1, PRSS45P, ECPAS, CBX2, TDRP, STRBP, GRIP1, PROM1, RBM12, USO1, PDE7A, IQGAP2, ZNF525, CBLC, KLKB1, PIM2, NR6A1, FZD3, AASS, ARFGEF1, SORL1, XRCC5,
POLR3G, ICE1, CSDE1, PAWR, VRTN, RP11-255H23.2, VASH2, RCOR2, USP28, GLDC, YES1, GALNT17, WSCD1, BTAF1, LCK, CACNA1B, ADGRV1, UGT8, UGP2, CD24, N4BP2, AQP4, ZNF121, XPO1, CUX2,
PRR14L, SETD5, LRATD2, CALB1, GLS2, RESF1, MAPK6, PPP4R2, KIF21B, ZNF462, DENND11, PLCH1, KIAA1143, ARPP19, IGF2BP3, FHDC1, RASL11B, PROK2, PLA2G3, CRKL, KDM5B, RAPGEF5, ZNF398, NANOG, WAPL,
SET, RPS6KA1, CKMT1A, SLC7A3, ZBTB39, NUP153, GPRIN2, CHD8, BMPR1A, LIG3, HMGCR, IGSF21, PPP1CC, STK35, RIMS3, GRB7, PALD1, STRN, NPM1, SMAD4, TASOR2, DMXL1, PHF21B, AHCTF1, ZNF423,
CKMT1B, PHLPP1, RP11-554D14.2, AGTPBP1, IL17RD, TERF1, TICRR, ZNF732, UBA2, ZNF204P, NLGN4X, SEMA4D, SLC16A1, ADAR, ZDHHC22, PRKX, C13orf42, CYYR1, PAK1, PAICS, PNMA3, HSP90AB1, IPO7, RAB11FIP4, LRRN1,
ADGRL2, FRAT2, SP1, CHML, DDX17, DSG2, PPM1E, ZNF146, KCNK5, KCNQ2, CCDC141, EP300, ZMYM2, VANGL2, DGKK, SPINT1, MEX3A, EPCAM, CDK18, PIKFYVE, CORO2A, SETDB1, PTPRD, PREX2, TOMM20,
EPHA1, PLEKHH1, DAPK1, CNMD, PLEKHA8, MTX3, RMND5A, GRHL2, INPP5F, DSC2, PAIP2B, NSUN7, ANOS1, YBX2, CRABP1, FGFBP3, GNA13, ARID3B, ADNP2, DDX18, GABRA5, PPP4R3A, KLHDC7A, LRIG1, ARFGEF3
